Organism: Homo sapiens
Source: Enrichr library Rummagene signatures
Set type: gene sets mined from supplementary tables of open-access papers
Resource: https://rummagene.com/

Labelled up (62):
ACADS, ACTN2, ADSS1, AMPD1, ARPC1B, ATF4, ATP1B4, CA3, CACNA2D1, CAV1, CCNG1, CD81, CDKN1A, CFL2, CKM, COL11A1, CRK, DCN, DLD, ELOC, ENO3, GNAS, GSTO1, GUSB, HADH,
HMGB1, HRAS, HSP90B1, HSP90B2P, HSPA5, ITGB1, LDHB, MAN1A1, MAP3K20, MEF2C, MMP2, MYH2, MYH7, MYL11, MYL2, NR3C1, NRAS, NUDT2, PGAM2, PLCE1, PPA1, PSMC1, RPL14, RXRG, RYR1,
SEMA6D, SGPP1, SMAD4, THBS3, TNXA, TNXB, TPM2, TPM3, TUBA4A, UGP2, VDAC3, YWHAZ

Set: PMC3102668-pone.0019774.s021.xls-LT2 Vs LT1-up Regulation-Human Gene
Study: PMC3102668
